GO term: cellular response to type II interferon
Species: Sus scrofa
Database: Gene Ontology annotations
Description: Any process that results in a change in state or activity of a cell (in terms of movement, secretion, enzyme production, gene expression, etc.) as a result of an interferon-gamma stimulus. Interferon gamma is the only member of the type II interferon found so far.
Identifier: GO:0071346
Synonyms: cellular response to immune interferon
Parent terms: is a response to type II interferon; is a cellular response to cytokine stimulus
Child terms with annotated genes: type II interferon-mediated signaling pathway (7)
Aspect: biological process
Evidence codes: IBA biological aspect of ancestor; IEA electronic annotation; ISS sequence or structural similarity

Genes annotated directly (3):
- AIF1 (allograft inflammatory factor 1): involved in, ISS
- GBP5 (guanylate binding protein 5): involved in, IBA; IEA
- GBP1 (guanylate binding protein 1): involved in, IBA; IEA

Genes annotated directly: involved in, IEA (15):
CAMK2A, CCL2, DAPK1, DAPK3, EPRS1, GAPDH, PDE12, PIM1, RPL13A, RPS6KB1, SLC26A6, TLR2, TLR4, TNF, WNT5A

Genes annotated directly: involved in, IBA (5):
GBP2 LOC100155195 LOC100523310 LOC100523668 LOC102161784

Further genes annotated to more specific terms (7):
IFNG, IFNGR1, IFNGR2, IRF1, JAK1, STAT1, TYK2
